TTYH3 (Homo sapiens): relations recorded in curated interaction databases

TTYH3 interacts with ADGRE5 (BioGRID) [PMID 33961781]; ASGR2 (IntAct/BioGRID) [PMID 26186194, 28514442, 33961781]; ATG9A (BioGRID) [PMID 34369648]; C19orf38 (BioGRID) [PMID 33961781]; C1orf210 (BioGRID) [PMID 33961781]; CACNG6 (BioGRID) [PMID 33961781]; CCR6 (BioGRID) [PMID 33961781]; CD226 (BioGRID) [PMID 33961781]; CD27 (IntAct/BioGRID) [PMID 26186194, 28514442, 33961781]; CD70 (IntAct/BioGRID) [PMID 28514442, 33961781]; CDKAL1 (IntAct/BioGRID) [PMID 28514442, 33961781]; CLGN (BioGRID) [PMID 33961781]; COMTD1 (BioGRID) [PMID 33961781]; CYP2J2 (BioGRID) [PMID 33961781]; DGCR2 (BioGRID) [PMID 33961781]; DHRS9 (IntAct/BioGRID) [PMID 26186194, 28514442, 33961781]; EFNA4 (BioGRID) [PMID 33961781]; ELAVL1 (BioGRID) [PMID 19322201]; ENTREP1 (BioGRID) [PMID 26186194]; FFAR1 (BioGRID) [PMID 33961781]; FPR2 (IntAct/BioGRID) [PMID 28514442, 33961781]; GJA8 (BioGRID) [PMID 33961781]; GOLT1A (BioGRID) [PMID 33961781]; GP5 (BioGRID) [PMID 33961781]; GPR141 (IntAct/BioGRID) [PMID 28514442, 33961781].
TTYH3 interacts with GPR17 (BioGRID) [PMID 33961781]; GPR27 (BioGRID) [PMID 33961781]; GPR35 (BioGRID) [PMID 33961781]; GYPB (IntAct/BioGRID) [PMID 28514442]; HCST (BioGRID) [PMID 33961781]; HK1 (BioGRID) [PMID 31536960]; HNRNPL (BioGRID) [PMID 28611215]; HSPA1A (BioGRID) [PMID 32687490]; HSPA1B (BioGRID) [PMID 32687490]; HSPA7 (BioGRID) [PMID 32687490]; HTR1B (BioGRID) [PMID 33961781]; IPPK (IntAct/BioGRID) [PMID 28514442]; ITCH (IntAct) [PMID 37219487]; KDSR (BioGRID) [PMID 33961781]; KIAA2013 (BioGRID) [PMID 33961781]; KRTCAP3 (BioGRID) [PMID 33961781]; LMAN2 (BioGRID) [PMID 26186194]; LPAR1 (IntAct/BioGRID) [PMID 28514442]; LPAR2 (BioGRID) [PMID 33961781]; LYN (BioGRID) [PMID 23503679]; MAGI1 (IntAct) [PMID 28514442]; MAPK3 (IntAct/BioGRID) [PMID 18230642, 18624398]; NEDD4 (IntAct/BioGRID) [PMID 18577513, 37219487]; NEDD4L (HPRD) [PMID 18577513]; P2RY12 (IntAct/BioGRID) [PMID 26186194, 28514442, 33961781].
TTYH3 interacts with P2RY2 (BioGRID) [PMID 33961781]; PACC1 (IntAct/BioGRID) [PMID 28514442, 33961781]; PILRB (BioGRID) [PMID 33961781]; PTGIR (IntAct/BioGRID) [PMID 28514442, 33961781]; PTPRN (BioGRID) [PMID 27432908]; RETREG3 (IntAct/BioGRID) [PMID 26186194, 28514442, 33961781]; RNF4 (BioGRID) [PMID 29180619]; S1PR1 (IntAct/BioGRID) [PMID 28514442, 33961781]; S1PR4 (BioGRID) [PMID 33961781]; SLCO6A1 (IntAct/BioGRID) [PMID 28514442, 33961781]; SMIM11 (BioGRID) [PMID 33961781]; SPPL2B (BioGRID) [PMID 33961781]; TACR3 (BioGRID) [PMID 33961781]; TAS2R19 (BioGRID) [PMID 33961781]; TMEM171 (IntAct/BioGRID) [PMID 26186194, 28514442, 33961781]; TMEM79 (BioGRID) [PMID 33961781]; TNFRSF1A (IntAct/BioGRID) [PMID 28514442, 33961781]; TOP3B (BioGRID) [PMID 35748872]; TPST2 (BioGRID) [PMID 33961781]; TRIM67 (BioGRID) [PMID 36215168]; TSPAN2 (BioGRID) [PMID 33961781]; TTYH2 (HPRD) [PMID 18577513]; UXS1 (IntAct/BioGRID) [PMID 28514442, 33961781]; VDAC2 (BioGRID) [PMID 31536960]; VIPR1 (BioGRID) [PMID 33961781].
TTYH3 interacts with YAP1 (IntAct/BioGRID) [PMID 35044719].